# positive regulation of transcription by RNA polymerase III

Organism: Homo sapiens
Source: Harmonizome dataset GO Biological Process Annotations 2025
Set type: biological process
Association: gene-biological process associations from curated gene annotations
Measurement: association by literature curation

Genes (17):
SMARCA5 ICE1 BAZ1B DEK ERCC6 ICE2 AREG CHD8 MTOR DDX56 MYO1E SF3B1 RPTOR ZNF143 ELL MYBBP1A ZC3H8

Link: http://amigo.geneontology.org/amigo/term/GO:0045945
